Disease: complex cortical dysplasia with other brain malformations 11
Species: Drosophila melanogaster
Database: Alliance of Genome Resources disease annotations
Description: A complex cortical dysplasia with other brain malformations characterized by dilated ventricles and reduced white matter and associated with axonal developmental defects that has material basis in homozygous or compound heterozygous mutation in the KIF26A gene on chromosome 14q32.
Identifier: DOID:0061142
Synonyms: CDCBM11
Parent terms: is a autosomal recessive disease; is a complex cortical dysplasia with other brain malformations
Evidence codes: IEA electronic annotation

Associated genes (1):
- CG14535 (uncharacterized protein): implicated via orthology, IEA based on KIF26A (Hsa)
